Organism: Arabidopsis thaliana
Source: Gene Ontology annotations
Aspect: biological process
Evidence codes: IEA electronic annotation

Genes annotated directly: involved in, IEA (4):
- RSH3
- RSH2
- CRSH (Ca2+-activated RelA/spot-like protein)
- RSH1 (RELA/SPOT homolog 1)

GO term: guanosine tetraphosphate metabolic process
The chemical reactions and pathways involving guanine tetraphosphate (5'-ppGpp-3'), a derivative of guanine riboside with four phosphates.
Identifier: GO:0015969
Synonyms: guanosine tetraphosphate (5'-ppGpp-3') metabolic process; guanosine tetraphosphate (5'-ppGpp-3') metabolism; guanosine tetraphosphate metabolism
Parent terms: is a purine ribonucleotide metabolic process; is a purine ribonucleoside bisphosphate metabolic process
Child terms with annotated genes: guanosine tetraphosphate biosynthetic process (1)
